microRNA set: NONHSAG047225
Species: Homo sapiens
Database: miEAA, NPInter mature

microRNAs (30):
hsa-miR-454-3p hsa-miR-301b-3p hsa-miR-373-3p hsa-miR-340-5p hsa-miR-302a-3p hsa-miR-372-3p hsa-miR-20b-3p hsa-miR-93-3p hsa-miR-3666 hsa-miR-130b-3p hsa-miR-543 hsa-miR-526b-3p hsa-miR-4295 hsa-miR-19b-1-5p hsa-miR-520e-3p hsa-miR-106b-3p hsa-miR-302e hsa-miR-519d-3p hsa-miR-6835-3p hsa-miR-302b-3p hsa-miR-520c-3p hsa-miR-520a-5p hsa-miR-106a-3p hsa-miR-4458 hsa-miR-520d-5p
hsa-miR-302d-3p hsa-miR-301a-3p hsa-miR-520b-3p hsa-miR-130a-3p hsa-miR-410-3p
